rno-miR-141-5p
Rattus norvegicus, miRDB v6.0

Method: targets predicted by MirTarget, scored from 50 to 100; a score above 80 is most likely real

Predicted targets, score 80 to 90 (27):
9330159F19Rikl, Ankrd29, Cdc42bpa, Cep55, Cert1, Cnksr3, Elac1, Eln, Fahd1, Fam167a, Fam168a, Fam204a, Glg1, Hspa12a, Ifngr2, Ift88, Kctd15, Maml1, Map1b, Mex3c, Ntng1, Oxsr1, Pabir2, Pla2g7, Relch,
Scaf11, Xdh

Predicted targets, score 90 to 100 (13):
Acer1, Cabin1, Capn6, Dock8, Dsel, Gucy1a1, Hcrtr2, Hebp2, Kat6a, Osbpl8, Ptcd3, Tmem203, Ypel5

Transcript models since retired from RefSeq, score 80 or more (1):
NM_001107939
